# Epithelial Cell in the Saliva Formation

Organism: Homo sapiens
Source: Enrichr library Elsevier Pathway Collection
Set type: genes taking part in a curated pathway
Resource: http://www.transgene.ru/disease-pathways/

Genes (13):
CFTR, SLC4A4, ATP1B1, ATP1A1, ITPR1, SLC9A4, SLC9A3, CHRM3, CA2, SLC4A2, GNAQ, KCNN4, SCNN1A
